Pathway: Synthesis of PE
Species: Rattus norvegicus
Database: Reactome, Enrichment Map gene sets
Identifier: 10185999
Note: members projected from human orthologs

Genes (12):
- Lpin3 (lipin 3)
- Lpin1 (lipin 1)
- Cept1 (choline/ethanolamine phosphotransferase 1)
- Etnk2 (ethanolamine kinase 2)
- Chka (choline kinase alpha)
- Selenoi (selenoprotein I)
- Etnk1 (ethanolamine kinase 1)
- Lpin2 (lipin 2)
- Chkb (choline kinase beta)
- Etnppl (ethanolamine-phosphate phospho-lyase)
- Pcyt2 (phosphate cytidylyltransferase 2, ethanolamine)
- Phospho1 (phosphoethanolamine/phosphocholine phosphatase 1)
